# UDP-glucuronate transmembrane transporter activity

Organism: Danio rerio
Source: Gene Ontology annotations
Aspect: molecular function
Evidence codes: IBA biological aspect of ancestor

Enables the transfer of a UDP-glucuronic acid from one side of a membrane to the other. UDP-glucuronic acid is a substance composed of glucuronic acid in glycosidic linkage with uridine diphosphate.

Genes annotated directly (1):
- slc35d1b (solute carrier family 35 member D1b): enables, IBA

Identifier: GO:0005461
Synonyms: UDP-glucuronic acid transmembrane transporter activity
Parent terms: is a pyrimidine nucleotide-sugar transmembrane transporter activity; is a carboxylic acid transmembrane transporter activity
